primary hypertrophic osteoarthropathy
Xenopus tropicalis, Alliance of Genome Resources disease annotations

A condition chiefly characterized by thickening of the skin of the head and distal extremities, deep folds and furrows of the skin of the forehead, cheeks, and scalp, SEBORRHEA; HYPERHIDROSIS; periostosis of the long bones, digital clubbing, and spadelike enlargement of the hands and feet. It is more prevalent in the male, and is usually first evident during adolescence. Inheritance is primarily autosomal recessive, but an autosomal dominant form exists.

Identifier: DOID:14283
Synonyms: clubbing of digits; COA; cranioosteoarthropathies; Cranioosteoarthropathy; Digital Clubbing, Isolated Congenital; hereditary acropachies
Parent terms: is a bone disease; is a syndrome; is a arthropathy; is a genetic disease
Evidence codes: IEA electronic annotation

Associated genes (2):
- hpgd (15-hydroxyprostaglandin dehydrogenase): implicated via orthology, IEA based on HPGD (Hsa)
- slco2a1 (solute carrier organic anion transporter family member 2A1): implicated via orthology, IEA based on SLCO2A1 (Hsa)
